Organism: Homo sapiens
Source: Enrichr library Virus-Host PPI P-HIPSTer 2020
Set type: human proteins that interact, or are predicted to interact, with a virus or viral protein
Resource: http://phipster.org/

Genes (19):
- VCAM1 (vascular cell adhesion molecule 1)
- CSNK2A1 (casein kinase 2 alpha 1)
- C4BPA (complement component 4 binding protein alpha)
- NPM1 (nucleophosmin 1)
- SRC (SRC proto-oncogene, non-receptor tyrosine kinase)
- FN1 (fibronectin 1)
- CSMD2 (CUB and Sushi multiple domains 2)
- ICAM1 (intercellular adhesion molecule 1)
- CSMD1 (CUB and Sushi multiple domains 1)
- CSMD3 (CUB and Sushi multiple domains 3)
- CD46 (CD46 molecule)
- SELP (selectin P)
- SEZ6L2 (seizure related 6 homolog like 2)
- MSN (moesin)
- GRB2 (growth factor receptor bound protein 2)
- SVEP1 (sushi, von Willebrand factor type A, EGF and pentraxin domain containing 1)
- APP (amyloid beta precursor protein)
- CD55 (CD55 molecule (Cromer blood group))
- BRCA1 (BRCA1 DNA repair associated)

Gene list: Rhinovirus C capsid protein VP2
